HSD17B1
Homo sapiens, miEAA, NPInter mature

microRNAs (4):
- hsa-miR-324-3p
- hsa-miR-514b-3p
- hsa-miR-495-3p
- hsa-miR-513c-5p
